# actin filament branch point

Organism: Mus musculus
Source: Gene Ontology annotations
Aspect: cellular component
Evidence codes: ISO sequence orthology

The part of an actin filament where the structure forks.

Genes annotated directly (1):
- Arpc2 (actin related protein 2/3 complex, subunit 2): located in, ISO

Identifier: GO:0061834
Synonyms: microfilament branch point
Parent terms: is a cellular anatomical structure; part of actin filament
